MP_DILATED_BILE_DUCT
Mus musculus, MSigDB 2026.2.Mm, Mammalian Phenotype Ontology

the luminal space of one or more bile ducts is increased in volume or area, usually with an increase in contained fluid or bile

Exact source: MP:0003253

Members (15):
Abcb4 Akt1 Anks6 Bicc1 Coro1c Cyp11a1 Cys1 Map3k14 Pkd1 Pkd2 Pkhd1 Pth1r Sh3pxd2a Syt1 Traf6
